# budding: decreased

Organism: Saccharomyces cerevisiae S288C
Source: Saccharomyces Genome Database phenotype annotations

The formation of a bud, which develops into a daughter cell during asexual reproduction.

Genes whose perturbation gives this phenotype (6):
- PRS4 (ribose phosphate diphosphokinase subunit PRS4): null, classical genetics PMID:11101685
- PEA2 (Pea2p): reduction of function, classical genetics, decreased unipolar budding PMID:25144783
- PRS2 (ribose phosphate diphosphokinase subunit PRS2): null, classical genetics PMID:11101685
- STT4 (1-phosphatidylinositol 4-kinase STT4): conditional, classical genetics, elevated temperature (37°C), fraction of unbudded cells increased to 79% at 37 deg C PMID:1538690
- SWI4 (SBF complex DNA-binding subunit SWI4): null, classical genetics, Haploid swi4∆ cells are defective in bud emergence, but not DNA synthesis, at 25°C. PMID:9305635
- MCD4 (mannose-ethanolamine phosphotransferase MCD4): conditional, classical genetics, elevated temperature (38°C), >90% of cells do not form buds PMID:10069808
